Organism: Macaca mulatta
Source: Gene Ontology annotations
Aspect: molecular function
Evidence codes: IEA electronic annotation

Genes annotated directly (1):
- TPK1 (thiamin pyrophosphokinase 1): enables, IEA

GO term: thiamine binding
Binding to thiamine (vitamin B1), a water soluble vitamin present in fresh vegetables and meats, especially liver.
Identifier: GO:0030975
Synonyms: thiamin binding; vitamin B1 binding
Parent terms: is a vitamin binding; is a cation binding; is a alcohol binding; is a heterocyclic compound binding; is a sulfur compound binding
